abnormal splenic cell ratio
Mus musculus, Mouse Genome Informatics, Mammalian Phenotype annotations of single-gene genotypes

deviation from the standard ratios of splenocyte subpopulations compared to control samples

Identifier: MP:0008826
Synonyms: abnormal spleen cell ratio
Parent terms: is a abnormal spleen morphology

Genes whose perturbation gives this phenotype (45):
- Aicda (activation-induced cytidine deaminase): Aicda<em1Jaych>/Aicda<em1Jaych> PMID:33098766
- Bank1 (B cell scaffold protein with ankyrin repeats 1): Bank1<tm1Kuro>/Bank1<tm1Kuro> PMID:16546095
- Bbc3 (BCL2 binding component 3): Bbc3<tm1Ast>/Bbc3<tm1Ast> PMID:18287039
- Bcl2l11 (BCL2 like 11): Bcl2l11<tm1.1Ast>/Bcl2l11<tm1.1Ast> PMID:18275831; Bcl2l11<tm1.1Ast>/Bcl2l11<tm1.1Ast> PMID:18287039
- Cbfb (core binding factor beta): Cbfb<tm2.1Spe>/Cbfb<tm2.1Spe> PMID:16940420; Cbfb<tm1Spe>/Cbfb<tm2.1Spe> PMID:16940420
- Cbl (Cbl proto-oncogene): Cbl<tm1Ddlb>/Cbl<tm1Ddlb> PMID:9671496; Cbl<tm1Ddlb>/Cbl<tm2Wlan> PMID:16211006
- Cd47 (CD47 antigen (Rh-related antigen, integrin-associated signal transducer)): Cd47<tm1Fpl>/Cd47<tm1Fpl> PMID:11986200
- Csf1 (colony stimulating factor 1 (macrophage)): Csf1<op>/Csf1<op> PMID:7130905
- Ctla4 (cytotoxic T-lymphocyte-associated protein 4): Ctla4<tm1Shr>/Ctla4<tm1Shr> PMID:7584144
- Dido1 (death inducer-obliterator 1): Dido1<tm1Cmar>/Dido1<tm1Cmar> PMID:16127461; Dido1<tm1Cmar>/Dido1<+> PMID:16127461
- Fam76b (family with sequence similarity 76, member B): Fam76b<Gt(IST14004H1)Tigm>/Fam76b<Gt(IST14004H1)Tigm> PMID:37643469
- Fas (Fas cell surface death receptor): Fas<lpr>/Fas<lpr> PMID:18275831
- Fli1 (Fli1 proto-oncogene, ETS transcription factor): Fli1<tm1.1Dkw>/Fli1<tm1.1Dkw> PMID:18641300
- Foxn1 (forkhead box N1): Foxn1<nu>/Foxn1<nu> PMID:5784127
- Gnrh1 (gonadotropin releasing hormone 1): Gnrh1<hpg>/Gnrh1<hpg> PMID:8046347
- Hmox1 (heme oxygenase 1): Hmox1<tm1Poss>/Hmox1<tm1Poss> PMID:9380735
- Hprt1 (hypoxanthine phosphoribosyltransferase 1): Hprt1<tm1(CUX1)Anep>/Hprt1<+> PMID:17018605
- Ighm (immunoglobulin heavy constant mu): Ighm<tm1Msn>/Ighm<tm1Msn> PMID:12471099
- Ikzf1 (IKAROS family zinc finger 1): Ikzf1<tm2Kge>/Ikzf1<tm2Kge> PMID:8986714
- Il2rg (interleukin 2 receptor, gamma chain): Il2rg<tm1Sug>/Y PMID:8562967; Il2rg<tm1Wjl>/Il2rg<tm1Wjl> PMID:16020505
- Jak3 (Janus kinase 3): Jak3<tm1Ljb>/Jak3<tm1Ljb> PMID:7481767; Jak3<tm1Ljb>/Jak3<tm1Ljb> PMID:16020505
- Jarid2 (jumonji and AT-rich interaction domain containing 2): Jarid2<jumonji>/Jarid2<jumonji> PMID:9376320
- Lat (linker for activation of T cells): Lat<tm3.1Mal>/Lat<tm3.1Mal> PMID:12970761; Lat<tm4.1Mal>/Lat<tm4.1Mal> PMID:12970761
- Lax1 (lymphocyte transmembrane adaptor 1): Lax1<tm1Wz>/Lax1<tm1Wz> PMID:15843560
- Ncaph2 (non-SMC condensin II complex, subunit H2): Ncaph2<nes>/Ncaph2<nes> PMID:17640884
- Nkx2-3 (NK2 homeobox 3): Nkx2-3<tm1Hha>/Nkx2-3<tm1Hha> PMID:10207146
- Npy1r (neuropeptide Y receptor Y1): Npy1r<tm1.1Wpg>/Npy1r<tm1.1Wpg> PMID:16330815
- Ormdl3 (ORM1-like 3 (S. cerevisiae)): Ormdl3<em1Quli>/Ormdl3<em1Quli> PMID:28747345
- Pfdn1 (prefoldin 1): Pfdn1<Gt(GTR1.3)1Rul>/Pfdn1<Gt(GTR1.3)1Rul> PMID:18566413
- Ppp1r15a (protein phosphatase 1, regulatory subunit 15A): Ppp1r15a<tm1.1Ajf>/Ppp1r15a<tm1.1Ajf> PMID:16478986
- Ptprj (protein tyrosine phosphatase receptor type J): Ptprj<tm1.2Weis>/Ptprj<tm1.2Weis> PMID:18249142
- Rel (Rel proto-oncogene, NFKB subunit): Rel<tm1Brv>/Rel<tm1Brv> PMID:9529314
- Rhoh (ras homolog family member H): Rhoh<tm1Brak>/Rhoh<tm1Brak> PMID:17119112
- Rorc (RAR-related orphan receptor gamma): Rorc<tm1Amj>/Rorc<tm1Amj> PMID:10963675
- Runx2 (runt related transcription factor 2): Runx2<tm1Kish>/Runx2<tm1Kish> PMID:10049712
- Sell (selectin, lymphocyte): Sell<tm1Pest>/Sell<tm1Pest> PMID:8976188
- Slc4a1 (solute carrier family 4 (anion exchanger), member 1): Slc4a1<tm1Dmb>/Slc4a1<tm1Dmb> PMID:17715300
- Spta1 (spectrin alpha, erythrocytic 1): Spta1<sph-ha>/Spta1<sph-ha> PMID:1934076
- Tcra (T cell receptor alpha chain): Tcra<tm1Mjo>/Tcra<tm1Mjo> PMID:1604321
- Tnfsf11 (tumor necrosis factor (ligand) superfamily, member 11): Tnfsf11<tm1Ywc>/Tnfsf11<tm1Ywc> PMID:22836362
- Tom1l2 (target of myb1-like 2 (chicken)): Tom1l2<Gt(XG909)Byg>/Tom1l2<Gt(XG909)Byg> PMID:18343975
- Tpp2 (tripeptidyl peptidase II): Tpp2<tm1.1Gnie>/Tpp2<tm1.1Gnie> PMID:18362329
- Tspan33 (tetraspanin 33): Tspan33<tm1Stsa>/Tspan33<tm1Stsa> PMID:17158226
- Vav1 (vav guanine nucleotide exchange factor 1): Vav1<tm2Bbd>/Vav1<tm2Bbd> PMID:11376343
- Zap70 (zeta-chain (TCR) associated protein kinase): Zap70<tm1Weis>/Zap70<tm1Weis> PMID:9794398; Zap70<m1Saka>/Zap70<m1Saka> PMID:19841086; Zap70<tm2.1Weis>/Zap70<tm2.1Weis> PMID:19841086
